# e14 Del iModulon

Organism: Escherichia coli K-12 MG1655
Source: iModulonDB, dataset modulome
Method: independent component analysis of an RNA expression compendium
Expression variance explained: 0.21%

Member genes:
- ymfD (b1137): e14 prophage; putative SAM-dependent methyltransferase [Coenzyme transport and metabolism]
- ymfE (b1138): e14 prophage; uncharacterized protein YmfE
- lit (b1139): e14 prophage; cell death peptidase Lit [Post-translational modification, protein turnover,and chaperones]
- intE (b1140): e14 prophage; putative integrase [Replication, recombination and repair]
- xisE (b1141): e14 prophage; putative excisionase [Function unknown]
- ymfI (b1143): e14 prophage; protein YmfI
- ymfJ (b1144): e14 prophage; protein YmfJ
- ymfK (b1145): e14 prophage; putative repressor protein YmfK [Transcription]
- tfaP (b1155): e14 prophage; putative tail fiber assembly protein TfaP [Function unknown]
- tfaE (b1156): e14 prophage; putative tail fiber assembly protein TfaE [Function unknown]
- mcrA (b1159): e14 prophage; 5-methylcytosine-specific restriction enzyme McrA [Defense mechanisms]
- crp (b3357): DNA-binding transcriptional dual regulator CRP [Transcription]
- icdC (b4519): protein IcdC [Energy production and conversion]

Function: Unknown
Category: Unknown
